# HOXC13

Organism: Homo sapiens
Source: Harmonizome dataset JASPAR Predicted Human Transcription Factor Targets 2025
Set type: transcription factor
Association: target gene-transcription factor associations predicted using known transcription factor binding site motifs
Measurement: association by computational motif search

homeobox C13. This gene belongs to the homeobox family of genes. The homeobox genes encode a highly conserved family of transcription factors that play an important role in morphogenesis in all multicellular organisms. Mammals possess four similar homeobox gene clusters, HOXA, HOXB, HOXC and HOXD, which are located on different chromosomes and consist of 9 to 11 genes arranged in tandem. This gene is one of several homeobox HOXC genes located in a cluster on chromosome 12. The product of this gene may play a role in the development of hair, nail, and filiform papilla. [provided by RefSeq, Jul 2008] (NCBI Entrez Gene Database, 3229)

Genes (2009):
H4C15, H3C7, H2AC11, SPDYE8, ISY1-RAB43, H2BC4, OR4F17, FDCSP, TARP, PMP2, SPATA17, TFG, CDCA4, PTPRA, NEBL, MUSK, BRS3, NUBP2, SRGAP1, CRIPTO3, PRR27, GABPB2, PI15, OR13D1, DEFB113,
TRAK2, MPZ, TM4SF1, RARB, OIP5, CRCP, OR5K1, PCDHA7, TET2, OR52A5, BUB1B-PAK6, CCR5, PGAP1, PMEL, CNGB3, TRIM64, METTL16, OR5H6, CCR5AS, ASDURF, MYOT, CRISP3, FAM135A, SERPINE3, FBXO27,
CFI, CALM1, CDC42EP1, SPDYE11, SPDYE12, GLMN, XRCC5, TRAPPC8, PPIP5K2, MAP9, ANTXR2, MOGAT1, TPSB2, CHORDC1, GASK1B, REXO5, NIBAN2, TRMU, OR52E5, UNC45A, SERPINA7, MCM7, MASTL, CLDN10, CDC42SE1,
TMSB10, SPDYE16, MPG, GPHRA, TEX50, SRRM5, H2AL3, TBPL1, HPR, TOGARAM2, CRTAP, ARHGEF33, CD200R1, EXOSC3, PCDHA12, MICU3, ACSM1, TTC24, PDE8B, TMEM39B, EP300, AEN, DPPA4, PSMA7, ZNF217,
AMELX, ZNF875, YBX1, SCAND3, ACE2, ZBTB5, OR5M3, TMPRSS11D, SIN3B, HEPACAM2, PIK3CG, CILK1, RPL3L, AGR2, PCBP2, CPAMD8, EIF4B, RNF138, CDRT4, EYS, NOBOX, RPS6KA6, VPS33A, H2AC4, GJA9,
ARHGEF10, CPA4, PGM1, SLC1A3, RAPGEF3, UBTFL1, SPAG4, SSU72L1, SSU72L4, SEPSECS, TMEM212, AGAP6, ALG9, RNASE8, EI24, MMP12, ATP11C, IDI2, PTPMT1, SF3B3, COG4, GIN1, ZMYND11, ANXA5, GNG10,
SPMIP7, CTSS, PDPK1, HAUS1, ATP5F1A, ZNF718, MSMB, MUC20, S100PBP, PIGK, FANCG, STOML3, ZNF292, OTUB1, ZNF845, GTF3C3, SHOC1, STAP1, CAPZA3, PLCZ1, MAN2A2, NIPSNAP3B, CDH15, MDN1, PCDHGA1,
TOB1, EVI2B, MBLAC1, RPL11, TRAT1, CCDC172, NAPSA, IL2, LIPC, RASSF3, CCNC, ANO5, ALDH4A1, MANEA, FAM110B, SPDYE17, TAF2, RPN2, ABCA13, PMPCB, TRMT11, SLC25A36, ZNF487, RERG, DEFB107A,
LCA5, GRAMD1C, COL10A1, MLC1, RGL4, DOP1A, LRRN3, TMEM31, BRIP1, FIBIN, CHMP7, CENPS-CORT, FOXD4L1, FKBP4, SLC38A1, SH3BGRL, TMEM165, TRIP4, PCLAF, FABP9, KANSL3, FER1L5, SFI1, MRPL30, SNRPG,
DMAC2, GRID2, SCAMP4, IL3RA, OR5K4, RPA4, TMEM182, SLC67A2, P2RY13, SKAP2, GYPE, CCDC81, SLC10A4, ANGPTL3, LSAMP, SGCG, SPDL1, LIPI, ZCCHC9, SPTAN1, HIPK3, SLITRK6, INSYN2B, TFB1M, TM2D1,
TBXT, PHLPP2, OR7C2, CCDC39, STK31, TMEM207, SLC39A6, SLCO1B3, ZNF17, COQ8A, CLEC4C, SMAP1, SPIRE2, THNSL2, ALX1, PCDHB4, RPL26L1, ALPK3, MTMR3, ESPL1, TXK, EIF5AL1, IL18, DTD2, SMC4,
KDM3A, ATXN7, CCDC175, ANKS4B, ATP6V1G3, HSPA4L, SLC31A1, DNAJC19, MTNR1B, TMT1A, EPHX4, C4BPA, PAK4, SLC6A15, OMD, LCE1C, ATF6, ZNF3, ATP1A4, ITPR1, MYH13, SUZ12, SLC30A6, PCDHGB4, INTS5,
ZC3H11B, UQCRH, RDM1, FN3K, NEK7, MRPL15, ARRDC3, VDAC2, EPC1, UPF3A, TMED7-TICAM2, ASIC5, PCDHGB5, GPATCH2, RGS1, SNAPIN, ANGPT1, BARD1, PHF5A, CZIB, CRACR2A, PTPN22, TVP23B, ZNF676, GLIS3,
GPX4, ARHGEF7, ZSCAN32, PPP1CB, ZNF354C, TACR1, LCE2A, SLCO1B1, SF3B2, KLHL41, PXDNL, ADAMTS6, LSM5, GABRA1, DAB2, OR5H1, ERVV-2, CNOT10, HLA-E, ZNF268, CARD16, WASL-DT, SCGB1D2, BUB1, CIMAP3,
ZBTB9, ADGRL2, ZNF165, NBDY, WTAP, IFT88, GPR87, TMEM209, ZNF723, CHRM5, IFNA4, RBM15, MED6, TSEN2, RCBTB2, SNRPE, NMD3, SLC5A4, NFATC4, RAB33B, PSEN2, IL1A, TAF7L, POLR3B, RNF13,
SOAT2, PHGDH, IFNA7, IFNA17, APOL3, XRCC4, MBD3L2B, PMF1-BGLAP, RBM39, GPR65, SP8, PALS2, ERVV-1, AP5S1, ZNF92, MSR1, AKR1B10, IQCF1, ZNF623, STATH, IL15, SLC13A3, LNX1, SACM1L, RAB11A,
EIF2AK4, TGM7, ELOVL3, RBMXL3, AEBP2, KIF20B, CLEC18B, PPP1R15A, ZNF157, ELOVL6, RHOJ, HIVEP2, ZRANB2, GTF3C5, GPR32, CNIH4, OR10G8, PCDHB15, SNTG1, INCENP, SERPINE1, NLGN4X, AHI1, ZBTB10, KLK14,
REPIN1, PPP6R3, PTPRU, AMHR2, FCF1, ADAM20, FOLH1, UCHL1, RPAP2, CREBRF, SAP30, MOV10L1, ACTN4, COX5A, ARL9, IL9R, PRPF3, MAVS, VAMP7, LAP3, NIPSNAP2, MARCHF2, USP28, CREBZF, RAB40AL,
PSKH2, CIPC, IFNA16, NKTR, TNPO2, MTLN, CSN1S1, PM20D1, LANCL1, PHYHD1, ZNF687, EGFR, CMPK2, OR2C1, SPATA31D4, SPATA31D3, WFDC13, SSU72L2, CIDEC, FTHL17, NPIPB12, SEM1, HLA-G, FAM216A, MGST1,
ARAF, OR4K1, TMSB4X, SMDT1, PCP4L1, MTMR2, DUT, ZSWIM2, MEIOB, RB1CC1, OR4M2B, CGN, LAMP1, CFAP300, PIWIL3, TBC1D32, ZNF213, ABHD13, LRIF1, OR51E2, OR51C1, NFKBIZ, TAL2, EXOSC2, STOX1,
KHDC1L, CORO7-PAM16, XAGE2, HSD17B3, ARMS2, RPL41, PDZD9, UBE2V1, MDH2, KASH5, BYSL, MED20, COX7B2, GCG, TMT1B, FKBPL, THEMIS, TTC23, OR52K1, MCCD1, MAJIN, SIAE, KCNH8, ELOF1, PADI3,
NICN1, WDR44, SOD3, BABAM1, GNG14, B3GNT5, DEFB126, KLHL28, SLCO1B3-SLCO1B7, MRPL37, OR4P4, RAP1B, MPP4, MYADM, FANCC, KLHL15, LAIR2, TNFSF13B, NFYC, OR8H2, SLC52A1, MSANTD3-TMEFF1, PIGL, OR2L8, CEMIP2,
TMEM268, NIP7, DPEP2NB, COX7B, MS4A18, SLC22A4, CXCL10, TXNRD1, NDEL1, PTX3, VASN, DAZAP2, RIMBP2, GRPEL2, H2BC18, SLC35F6, SPICE1, F12, MIIP, MAGOHB, FBXO16, ZNF69, SHOC2, PYROXD1, OR51A4,
PCNX4, LRRC9, CDH20, NT5M, SLC7A8, LY86, LCN12, EXTL3, USP6, SLC17A4, LYZ, DNAJC12, FIS1, ABCB5, FAM25G, VEZT, RGS18, ARSL, SLC2A3, LRRC37A3, NOP58, ZNF212, ZNF460, OR1Q1, KANSL1,
ELAVL2, SLC35A5, RNF103-CHMP3, IRF1, PPP5C, LRRTM4, MRPL47, NDUFB5, ECPAS, ORAI2, SLF1, OR10A2, ADHFE1, RRP12, PGAM4, DCAF8L2, HLA-DQA2, NLRP2, SNRPB2, OR2K2, PDP2, NACA, TRMT9B, NLRP9, LOC102724023,
SMPDL3B, CD200, NUTM2G, MINDY4B, MRPL13, TGIF2, CATIP, TFCP2, GGA2, SUDS3, ATAT1, EFCAB9, FPR3, SLC25A15, E2F3, IQCF3, MCM3, SMIM23, HMGN5, FBXO38, OR12D2, OR8D1, DCAF4L1, TLCD3B, ZNF135,
GPR146, L1TD1, ATP13A3, NXPE2, FBXO47, DMXL1, JMJD4, TP53RK, TAAR9, RPRD2, DYTN, HOOK2, BCL2L14, RAB30, ASCL3, DUSP21, PCDHB6, UVSSA, WFDC11, CLEC1A, BRWD1, SSBP1, UTS2, ABCA8, LGALS3,
COL3A1, SC5D, AHSA1, SPATA1, GZMK, MBD5, PPP6R2, DEFB135, MAIP1, ARL13A, SLC16A4, TRIM69, RRS1, IGIP, KATNBL1, TPRA1, ANKRD55, ALDH8A1, GFRAL, SPRR5, ARID2, SGCD, DEFB110, CDC37L1, PACRG,
AMTN, OR2J3, TMSB15C, BARHL2, DDIT4L, HEATR1, ZDHHC17, KRT35, TCIM, HDAC9, CYP2A13, CP, SPTLC1, COX10, G2E3, ACSBG1, GORASP2, SLC6A20, ZIM3, TRIM73, ZNF595, PRRC2C, LRFN3, IL31RA, ASPM,
EMB, POLR2G, PIKFYVE, TAF4B, PACRGL, TMIGD3, HOXA11, SLC13A1, RPS27A, CDKAL1, ADAT3, SRGN, PLOD2, SH3GLB1, APOD, CCDC184, ERBIN, ADAM21, SYNJ2BP, SYNJ2BP-COX16, ZNF438, DGUOK, CCDC74A, MUC16, CELA2A,
SRFBP1, MALRD1, UBE2E3, GPR150, STX5, TMPRSS12, ELP5, GSTA4, EVPLL, PDE6G, ACSM3, TMCC1, PRXL2A, IQCF5, TLR7, RPGR, RPS4Y1, P3H2, EBLN1, AAAS, CSPP1, KCTD4, PLCE1, DSG4, MBD3L4,
NFIA, COX6C, OTX1, MLPH, DPY30, PHF8, SULT1C4, UGGT1, GTF2IRD2B, MYBL2, RDH8, OR10G4, CLDN12, NOP53, TCL1A, MS4A4A, OR10A3, RGS21, GTF2H5, CTSB, SERAC1, SANBR, GLIPR1, EVX1, OR6C1,
LRRC8C, NFATC2, ARPP19, A1CF, KIF18A, METTL15, CT47C1, KLHL12, DEFB104B, RAPGEF1, EPB41L2, GCLC, PLCB1, SST, YY2, CXXC1, POLG2, GRM7, MAL2, MRPL48, ZNF662, HYAL4, INTS10, KLHDC3, SIRT3,
CACYBP, HSBP1, URGCP-MRPS24, EPRS1, ADH1C, LXN, RAN, ADCK1, SLC17A2, ARGFX, PRDM1, EXOC6, ZNF76, PDCD2, IFRD1, FAABTP, KIAA0408, PTP4A1, COPB1, CPLX2, CLCF1, CRYGA, PCED1B, FBXO10, GABRG2,
TYMS, SYCP3, ZNF43, DDX19A, ZBTB1, RPS4Y2, CHAC2, VCPKMT, H1-6, MRPS5, COL6A3, SCAP, HOXA3, KRT222, ADAMTS12, MECP2, SPNS1, TYW1B, AKAP4, UPK3BL1, RPS21-DT, GLMP, HEPHL1, KIAA1671, CTNNA3,
ZNF705A, NR2F2, SRCAP, ALDH16A1, GBP5, DPP10, PARM1, PLA2G2A, PRR23E, HSD17B6, BANK1, GNGT1, TMEM170A, ZNF174, ZFHX4, CSMD2, SPATA31F3, RAD51, HNRNPLL, CMC2, THEM4, STARD4, PPARG, BPY2B, BPY2,
FXYD6-FXYD2, ABCA9, TRIM43B, KCNA7, ZSCAN5A, OR5H15, SULF2, EYA4, AKIRIN2, ZNF532, AVL9, LRTM3, CASQ2, GJB3, SCN7A, ATP13A5, INMT, POMP, POLH, EEF1AKMT4-ECE2, ZNF233, GPR137B, BBS1, ADCY4, ZNF160,
INTS4, KDELR2, CAVIN4, SRR, POT1, MSTN, CYP4A22, EPHA4, TPRG1, BCHE, LOC105378220, SPRR1A, EEF2, PCSK6, PATE2, SIRPB2, DNAJB13, SMN2, SMN1, RNLS, AAGAB, OR11H7, RSPH14, EXOSC7, OR1R1,
CFC1B, CYB5R2, TRIM44, MED11, CXCL9, AMPD2, FASN, BMAL1, CALHM5, OR5AK2, ADH7, CTSC, TGM3, TRIM6-TRIM34, OR4N2, PCDH18, KIF24, MBIP, RASL11A, DEFB103A, ANKS1A, TAF11, CDKN1B, GTF3A, DBNDD2,
TMEM107, SIDT1, SCYGR7, TLK2, B3GALNT1, ZNF516, TBX22, SEMG2, ERMP1, CDR2, DBN1, YIPF4, RAB14, ROS1, RPS3A, METTL5, PRSS35, OR6C75, TMEM260, IYD, HADHB, HNMT, FAM9B, TAX1BP1, SPATA7,
PAPOLA, SMIM10, OR4F6, TMED6, ETV5, HRNR, CLCA2, A1BG, MAGEB10, SPAG6, DDX3Y, DYNLL1, RITA1, CTCF, PTGFR, CFAP97D2, PSMD14, KLKB1, E4F1, ZSCAN12, MED13, ATF4, HOXB5, SNAPC3, AMPD1,
CDK11A, CCDC198, HLA-DRB3, GIMAP8, COG8, IFNA10, CDCA7, CDH13, TXNDC2, LCLAT1, ZSWIM1, SORBS3, GDPGP1, MMACHC, SMARCB1, IDNK, AVEN, PPP3R1, RMND5B, KCTD20, RAC2, SPDYA, SDC2, PRL, IMPG1,
ESYT1, ZC3H10, RRH, RNASE1, MYH8, WDR54, PCDHA8, IRX6, OR4K14, SLC9A9, PLK3, RSPH10B, CDH12, HEXIM2, ZNF221, LRP10, CEP162, CELF2, OR4K15, TRIM23, ICAM2, SMKR1, MAST2, OR52N4, NSUN7,
MAFF, PPP1R42, PCDHAC2, IGSF10, FTL, CHRNA9, GPR107, KLRK1, CRYBB3, BAZ2B, P2RY12, NXT1, MS4A6E, DYNC2H1, GPR171, ACMSD, MORF4L1, VAPB, BCAS4, ERMN, SLC25A45, KCTD15, KRT33B, FEZ2, ARSH,
COL8A1, BAX, PARPBP, NUP37, GATM, AFG2B, IFI27, NUCB1, UNG, PLIN1, TAF11L11, AGBL3, HLA-F, MAGEB16, ZNF254, NPL, ABCB11, GNPAT, FSAF1, MEF2A, REG1A, FPR2, LEUTX, TMX1, SLC13A4,
SELPLG, NDUFB9, EMX2, OTX2, IFT52, REC8, UBE2E1, ATN1, DMAC1, NAA25, LPAR6, SEC23A, OR5C1, UQCRC1, PHOX2B, RNFT1, OR1L3, AKAP11, PDHX, CD59, CPAP, OR4K13, MROH9, UBE3D, GPAM,
KRTAP11-1, EFCAB13, NIM1K, RANBP3L, KXD1, DCUN1D1, CDC123, GJA8, CYBB, LRRN4, MPHOSPH9, PCMT1, DAPK1, LPO, ZNF581, ZNF580, TRIM60, AGO3, GNL2, SHBG, MREG, TAC1, SNRPN, OR8K1, CRB1,
ITPKA, CHIC1, TAF1A, HBB, DAO, CT45A10, PCDHB16, PGBD1, CD160, H2BC17, SV2B, RIMKLB, TPBG, OR5AC2, CT45A8, SURF2, NFIB, GARIN6, PSMD12, ZIC3, ZNF547, TNFSF10, ELP2, CD5L, CCDC47,
EFHD1, C1QL1, OCM2, OR4C12, GSTO1, APEX1, ECSIT, NMT1, H2AC7, SPDYE1, CCR6, NAALAD2, PEX11A, WDR93, BASP1, CFHR3, PTAR1, LMO7, TATDN1, RBL1, TP53BP2, SHQ1, NDUFS4, GTF3C1, ARHGEF11,
CNGB1, GPM6A, ASAH2, DYNC2LI1, SGSM3, CEBPG, LRTOMT, LRRC51, CCDC27, SIRT4, EPGN, CDPF1, SCNN1B, CLASRP, FRAT1, MCAT, LGALS3BP, CLPP, PLOD1, MAPK8IP3, PIAS2, OR1A1, ZNF517, MYH14, CAPN8,
TARM1, SH3BP5, SNU13, SHPRH, CERKL, SLC46A1, PCDHA10, ZNF726, PLEKHM2, SMIM44, WDR72, SPIC, IFI44, TICRR, CNTN6, GOLPH3L, YJU2, SPRR2E, ATP6V1C1, TCF7L2, SPHK1, BCAP29, TMEM232, KIF11, IDE,
OR12D1, PDE6A, ZBTB37, LAMTOR4, STK36, ARL2BP, HERPUD1, HENMT1, CDKL2, YWHAZ, RLIG1, DEFB114, CD163L1, HSD11B1, TCEAL1, ADD3, TRIM42, VWC2L, OCEL1, OR9H1, PTBP2, RFX5, COL28A1, SLC38A6, TRMT5,
RHOF, OR8J3, SOCS2, CALCOCO2, SEC14L3, SNX31, TMED2, PSMD8, RPP14, RRAS2, SPINT2, MADCAM1, CTHRC1, SPDYE18, GPATCH1, IFNL2, UTP11, HTD2, OR6C2, ZNF93, ZNF586, SETD6, TMPRSS11A, DDI1, PAIP2,
USP26, ATG5, TDG, UQCC6, TEX13D, KIF27, MTMR11, ANKRD7, SLC17A3, MTX2, PLPP6, PCDHB11, GTF2H3, CLDN34, CLK4, CARNS1, EIF2B1, NUP42, DGLUCY, KRTAP19-3, NHERF1, ABCC10, RGS9BP, NDRG1, MYADML2,
LRRC28, WDR20, HSP90AA1, SLC39A5, TUBGCP4, NOL9, DTHD1, MAP3K7, GRIA2, MPZL2, CRYGS, HEXD, RSPH9, MACIR, SLC39A9, FOXO4, MARS2, CST9L, ZSCAN9, TAS2R43, MAGED1, ITGB5, NANOS2, UCK2, KDM1B,
TPMT, CNKSR3, ZNF627, CPLANE1, PSMA5, OR2F2, DOK6, G3BP1, TAF5, TXNDC15, EHD4, PHYH, PCDHAC1, ZNF492, LIG4, CCDC28A, UTP14A, NANOGNB, HHLA2, GNA15, CPM, COL5A2, TRAF3IP2, SLC35G6, UTP20,
NEB, DDIT3, BPIFB4, NRAS, SSMEM1, CMKLR1, GPA33, DPP3, SH2D6, MTUS2, CHIA, SPATA22, ARHGAP5, DRC7, PPT1, ODAD1, PPIA, MS4A12, LYZL1, FERD3L, TGM4, ZNF597, TENT4B, NUP155, LELP1,
PDE1B, IFNL1, SCD, OR1N2, MICA, CARD8, PLEKHA5, WWP2, CCDC12, CLDN24, POLR1F, BRD2, CLNK, CCDC200, SMR3B, KLHL24, PCDHA3, PCDHGA6, SCLT1, PCK1, SAMSN1, ISL2, CERCAM, TMEM256, CLDND1,
IBSP, NEK9, IDO2, LAMB1, TBC1D19, IKBKG, MRFAP1, LZTS2, IGFLR1, ALG12, CRELD2, NEURL3, LYZL6, OR51A2, SCARA3, MTFP1, RPGRIP1, TTC21B, LMNTD1, FCHO1, CHMP4B, GTSF1, NUSAP1, MTARC2, AASDH,
RNF187, DPY19L4, LDLRAP1, ABCA10, GDF5, FBXO4, KLHL10, STARD10, SLC35C1, OOSP2, DOLPP1, PAPPA, TMA16, TAF8, CCND3, CTRB1, SLC35F4, GLRB, LOC107985101, TRIM59, IL1RAPL1, TTC14, PEX14, NUDCD1, BMPR1A,
SLAMF7, TNFAIP8L2-SCNM1, BCS1L, ABCF3, RCSD1, CCL13, GBA3, OR9Q2, CSPG5, LHFPL7, TAS2R40, CALHM6, WARS2, UNC50, SMIM31, FAM240A, SRC, TTC8, FSCB, CLIC4, PAK1IP1, SPATA31H1, RAD51B, LRRC4C, RUNX2,
MYOCOS, CHD7, RPF1, RIPOR3, OR5D14, ZNF354A, SLC35G1, MX1, SELENOP, GLYATL2, SPINK6, LDLRAD3, DIS3L2, OSCP1, PCMTD1, L2HGDH, F2RL2, AMOTL1, ST6GALNAC3, TRPM6, VHL, TRIM26, KAT5, MRPL42, TAF11L14,
EPC2, HOXD11, AP3S1, JARID2, PCDHGB3, SLK, IFNG, SLC39A8, TTR, NCAN, NPIPB11, ZNF263, SIPA1L1, MYL6B, DACT1, TTC1, DDX25, TMPRSS4, ETS1, FPR1, FLAD1, EIF4A3, MIA3, COBLL1, FZD9,
DNM3, OR56B4, HTR3E, ZNF383, ADAMDEC1, ATP6V0D1, CAMSAP3, PIGA, VSNL1, SLC30A5, SLC4A9, FGFBP2, CHTOP, ZNF311, USP30, WDR13, SPAG1, TMEM191C, SLC25A46, GORAB, PCSK1, SLCO1C1, BDH2, DIAPH1, ZNF541,
SSX2, TBL1XR1, CASD1, NEIL1, TRIM58, DNAJC15, SLC11A1, NOL10, GNB2, PRDX4, GID8, ZNF880, KRTAP10-11, DNAI2, MOSPD3, IFITM2, MRPL4, CENPA, CDSN, PTPRB, FBXO40, AP3S2, UBE2U, FURIN, CMAS,
CDYL, DDB2, LACRT, SPINT1, RNASE6, PRAMEF26, PSMA3, BNIP5, KCNIP4, C1QTNF9, PLVAP, RMDN1, LGALS12, MACROD2, DPH6, PCDHA6, CDC42, OTOA, ZRANB1, GPC2, PIGS, OR5BS1, ENDOG, GPR21, WSCD2,
CTXN3, ATOSA, DEDD2, TFAM, KCNN1, OVCH2, RBM4B, GGPS1, SAGE1, UPK3B, BCL11B, SRP19, ATAD3C, OR8B12, CCDC191, YJU2B, PTN, DDX27, GMPR, GDAP1, ANGPTL7, TAF6L, CSRNP1, KRTAP1-1, PRPF38A,
TYW5, TAS2R31, DCLK2, CFAP221, AGR3, ADGRF5, PPY, EQTN, SMG8, MAP1LC3A, DKK4, DCAF13, KCNH5, ENPP1, CTRC, ERICH5, GATD3, TMUB2, PCDHA13, IL34, YOD1, B4GAT1, AAR2, APOH, LAMTOR3,
ACSM5, KIF20A, OMG, IDO1, LUZP4, SLC23A1, RPSA2, TMEM94, UBOX5, EPB41L3, SERPINB3, ADPRH, TEX47, UBE2I, SLFN11, APOL6, LONP2, HIGD1C, SEMA4F, RASGRP3, SMCO2, CEP97, ZNF599, GSX2, ATCAY,
AKNA, RADX, PSMC2, OR5M11, VNN2, BRMS1L, FPGS, GPAA1, LILRB1, MSANTD5, GLYATL1B, TOPAZ1, AREL1, MFSD11, KRCC1, EMCN, DPY19L3, MAP3K20, TBCCD1, SYNPO, EXOSC8, RPL19, FAM13C, TEX11, SH3YL1,
HYPK, OR2A42, ATL1, MRLN, OR7G2, PHF24, IFNA21, OR5M1, OOSP4B, MRPL44, ZNF224, COQ7, MTFR2, KLHL8, OR2D3, SPANXN3, TMEM230, CFAP299, MPV17, SET, BBC3, ZBTB6, NECTIN3, NEO1, HDAC8,
LSM10, TCERG1, FGD6, CRYM, CSNK2A3, ADPGK, COMMD10, SULT1C3, OLFML3, SCG2, RBPMS, STXBP1, AASDHPPT, SOD1, TIMM50, GTF2H4, PSRC1, DDX59, CD1C, CA5A, DEFB115, GALP, RABEP1, FAM117B, DENND2B,
EFR3A, SPCS3, PHF19, COX7A2, CTU1, CD180, SSBP3, FFAR2, HOOK3, NBAS, AGXT2, CLEC4A, OR2M2, FAM228A, NUDT21, BCL2L13, HDAC1, NRK, MIPEP, NXF2, RPP30, NKAPL, PHLPP1, CLDN20, NCK1,
SLC25A32, FAM236C, RAP2C, ANKRD34C, FMN2, BEND3, BANF1, MYH10, PYDC2, FCGBP, VIPAS39, DCAF8L1, CHST7, GPRC5D, GSDMC, ZBTB33, FUT4, PIWIL4, GLYAT, SCPEP1, KBTBD7, N4BP2L2, LDHD, OAZ3, DEFB112,
RFXAP, DHX16, MITD1, SLIT2, UVRAG, TXNIP, TMPRSS11E, H2BC15, DNAJC16, CASP9, KBTBD6, ZZZ3, FAM216B, INTS13, KLC3, CRYGC, DAOA, IL1R2, LCMT2, MAPDA, HTR3D, BDNF, SYNPO2L, ZNF397, SPACA1,
FUT9, AP1S1, SLC4A8, SH2D7, FGGY, WASH8P, NFU1, DOC2A, LMO3, CFC1, SURF6, CGNL1, SEC16B, COX7C, ZFYVE26, COPS3, CUL1, PI4K2A, PLPPR2, FAM47E-STBD1, JAML, GDAP2, SSX5, LCOR, ABCB1,
CHST10, NKX6-3, MAP2K1, TIPIN, IGFL4, TRNT1, IL5RA, SWI5, HSPBAP1, SCN2B, RXFP3, PRR20G, ARMC1, PGGT1B, LSM12, INSL5, ADCYAP1, PRR23D2, PLAC1, SLC38A11, PDZD2, SCN1A, BLOC1S4, RAB22A, UPF3B,
RASL10A, PINX1, PIN4, NQO2, GNAI2, RBM22, TRPC7, SLC39A2, RBM27, PNLDC1, SHMT1, SECISBP2L, AADACL2, RAD21, SPO11, LAPTM4B, WWTR1, SERPINB10, BPIFC, PECAM1, YME1L1, ARHGEF9, SPPL2C, PARD6G, GNE,
AOX1, LDB2, PLN, RYBP, XKR3, ABI1, UBR4, POLR2F, PLS1, CHGA, EXO5, WNT5A, H1-3, CFAP65, SNX27, BMP10, EPCAM, ASB11, RFLNB, H3C13, ARHGEF6, ZNF227, CLDN14, HNRNPC, ZC3H8,
AP4M1, PDE1A, VPS13A, MEF2C, MTMR9, OR13C8, RAB19, RDH16, MTG2, TRIM24, IQCB1, DMAP1, SP140L, THADA, SCYGR1, ABCB8, MFSD8, CLNS1A, PTDSS1, MTERF3, OR6C4, ATXN3, SLC4A11, MAGED2, TMEM267,
UXT, AGAP3, EXOSC9, CWC15, SERPINA2, RPS2, OR12D3, VEGFC, RPS6KC1

Link: https://ncbi.nlm.nih.gov/gene/3229
